# GOMF_PATCHED_BINDING

Organism: Mus musculus
Source: MSigDB 2026.2.Mm, GO molecular function

patched binding

Members (7):
Bbs1, Ccnb1, Dhh, Ihh, Ptch1, Shh, Smo

Exact source: GO:0005113
